GO0048870 cell motility
Mus musculus, miEAA, miRWalk GO mature

microRNAs (17):
mmu-miR-9-5p, mmu-miR-124-3p, mmu-miR-758-3p, mmu-miR-340-5p, mmu-miR-324-3p, mmu-miR-301b-3p, mmu-miR-15a-5p, mmu-miR-297a-5p, mmu-miR-181a-5p, mmu-miR-223-3p, mmu-miR-425-5p, mmu-miR-541-5p, mmu-miR-17-5p, mmu-miR-122-5p, mmu-let-7b-5p, mmu-miR-326-3p, mmu-miR-149-5p
